phimosis
Mus musculus, Mouse Genome Informatics, Mammalian Phenotype annotations of single-gene genotypes

inability of the penis to protrude from the prepuce/foreskin; may be due to a narrow opening of the foreskin resulting in the inability to retract the distal foreskin over the glans penis

Identifier: MP:0003554
Parent terms: is a abnormal penis morphology

Genes whose perturbation gives this phenotype (1):
- Notch3 (notch 3): Notch3<hpbk>/Notch3<hpbk>
